Apoptosis drivers, FerrDb: gene and evidence
Organism: Homo sapiens

DNM1L: GOBP: positive regulation of apoptotic process [DNM1L promotes Apoptosis; go]
SAP18: GOBP: positive regulation of apoptotic process [SAP18 promotes Apoptosis; go]
TEX261: GOBP: positive regulation of apoptotic process [TEX261 promotes Apoptosis; go]
FNIP1: GOBP: positive regulation of apoptotic process [FNIP1 promotes Apoptosis; go]
HOXA13: GOBP: positive regulation of apoptotic process [HOXA13 promotes Apoptosis; go]
GPER1: GOBP: positive regulation of apoptotic process [GPER1 promotes Apoptosis; go]
RNPS1: GOBP: positive regulation of apoptotic process [RNPS1 promotes Apoptosis; go]
TIA1: GOBP: positive regulation of apoptotic process [TIA1 promotes Apoptosis; go]
PHLDA1: GOBP: positive regulation of apoptotic process [PHLDA1 promotes Apoptosis; go]
SFRP4: GOBP: positive regulation of apoptotic process [SFRP4 promotes Apoptosis; go]
LCK: GOBP: positive regulation of apoptotic process [LCK promotes Apoptosis; go]
DEDD2: GOBP: positive regulation of apoptotic process [DEDD2 promotes Apoptosis; go]
CASP12: GOBP: positive regulation of apoptotic process [CASP12 promotes Apoptosis; go]
DDX3X: GOBP: positive regulation of apoptotic process [DDX3X promotes Apoptosis; go]
ADAMTSL4: GOBP: positive regulation of apoptotic process [ADAMTSL4 promotes Apoptosis; go]
MAL: GOBP: positive regulation of apoptotic process [MAL promotes Apoptosis; go]
LTBR: GOBP: positive regulation of apoptotic process [LTBR promotes Apoptosis; go]
WNT5A: GOBP: positive regulation of apoptotic process [WNT5A promotes Apoptosis; go]
FZD9: GOBP: positive regulation of apoptotic process [FZD9 promotes Apoptosis; go]
FANK1: GOBP: positive regulation of apoptotic process [FANK1 promotes Apoptosis; go]
TP53: GOBP: positive regulation of apoptotic process [TP53 promotes Apoptosis; go]
ECSCR: GOBP: positive regulation of apoptotic process [ECSCR promotes Apoptosis; go]
PIP5KL1: GOBP: positive regulation of apoptotic process [PIP5KL1 promotes Apoptosis; go]
NOTCH1: GOBP: positive regulation of apoptotic process [NOTCH1 promotes Apoptosis; go]
RBCK1: GOBP: positive regulation of apoptotic process [RBCK1 promotes Apoptosis; go]
